Organism: Homo sapiens
Source: Human Phenotype Ontology gene annotations

Genes with this phenotype in their diseases (1):
- OPLAH (5-oxoprolinase, ATP-hydrolysing): 5-oxoprolinase deficiency (OMIM:260005); 5-oxoprolinase deficiency (ORPHA:33572, very frequent)

Phenotype: Reduced circulating 5-oxoprolinase activity
Activity or concentration of 5-oxoprolinase in the blood circulation below the lower limit of normal. This enzyme catalyzes the reaction 5-oxo-L-proline + ATP + 2 H(2)O = L-glutamate + ADP + 2 H(+) + phosphate.
Identifier: HP:0040142
Synonyms: 5-oxoprolinase deficiency; Reduced 5-oxoprolinase level
Parent terms: is a Abnormal circulating enzyme concentration or activity
